Transcription factor: BATF2 (basic leucine zipper ATF-like transcription factor 2)
Species: Homo sapiens
Database: ChEA3 tissue library, skin
Content: genes co-expressed with the factor in samples of this tissue

Co-expressed genes (300):
OAS1, USP18, UBE2L6, IFI35, PSMB8, IFI27, SAA2-SAA4, AL590763.16, IDH3G, IFIT3, ISG15, SAA4, DHRS1, MRGPRX3, RSAD2, TRIM21, IFITM1, SIRPB2, PSME1, NEFHP1, OASL, CD68, XXBAC-BPG181B23.6, SAA2, MRPL49,
MRPS18A, ROMO1, EIF6, GAST, BST2, PSMB9, ELOB, RNF114, ISG20, TMEM258, RP11-411B6.6, VGLL1, RAET1G, WARS1, SAA1, BCAP31, OR52K3P, RP1-69E11.3, MX1, OR7E91P, ZSWIM3, CAMP, PSENEN, CCL4, RAP1BP2,
IFI30, DYNLRB1, NDUFA3, OAS2, RBM17P4, RP11-296A16.1, UQCC2, SUGCT, OR7E62P, COX6A1, CMPK2, RP11-727A23.8, CDA, ECE2, OTUB1, CCR3, PDZK1IP1, PIRT, PPCDC, GOLT1A, MYBPHL, IFIT1, RP11-730B22.1, OR5A2, RABGGTA,
COPZ1, CARD17P, SLAMF9, GKN1, UQCR10, PRDX2, SERF2, TPI1P1, PLSCR1, NDUFB9, IFITM3, PRR15L, HMGCL, OR4D2, CYP2J2, POLR2I, NDUFC2-KCTD14, SYCE3, INA, HTR3D, COX14, C19orf53, SYF2P1, IRF9, UPK2,
PSME2, PRR13, MX2, ANKRD13C-DT, TMEM179B, IFI27L1, SMIM26, NOP10, OR10G1P, NEFH, SLC25A35, EIF3K, RPS19, AP1M2, POLR1C, GRPEL1, SDHDP2, GNB3, COX6B1, SSR4, NDUFA7, SHFL, MAP4K2, MKRN2OS, CIAPIN1,
OR5M11, CPA5, MRPL24, ATP6V1F, ELL3, KRTCAP2, HSF2BP, EDEM2, VAMP8, NSMCE1, MIF4GD, DHX58, SHLD1, PSMB3, S100A12, APOBEC3H, NBDY, COMMD9, LAMTOR2, NEK3, PNKD, AL591704.7, OR4K5, MAD2L1BP, ORMDL2,
SMIM22, APOBEC3A, UBL5, AC096579.13, POLR1H, UFD1, COX4I1, SCNM1, PSMC4, NR2C2AP, CETN1, OR5A1, CH507-42P11.2, SPRR2C, ATP5MC1, MRGPRX4, KPNA7, ECH1, OR10H5, MRPL17, KIR2DP1, PLAAT4, ZP4, TRAPPC1, ZFP57,
SVOPL, ERAL1, APOL2, PPP1R11, ZNFX1, OR2AK2, IQCF5, RNF181, HRH1, WHR1, S100A11, OR5D16, RANGRF, RP11-3J11.1, APEX2, SNU13, PDCL3, RIGI, BTG4, MRPL27, CABP2, INTS9, COXFA4L3, NDUFA12, ODF4,
SPRN, UBB, KRTAP21-2, AC084121.17, MPV17, POM121L2, GLB1, DASS-161H22.6, SYTL3, RPP21, ACY1, PSKH2, TRAJ48, AC006033.22, TRAV26-1, OAS3, DHRS9, TMEM208, RP11-807E13.2, ATP6V1G2-DDX39B, IL19, UBE2V1, ZNF764, WFDC10B, FBXO16,
TPI1, SDHAF2, RP4-539M6.19, NUP210P1, RPL4P6, RNF113A, CCL4L2, MCRS1, ATP6V0D1, CIAO2B, ULBP2, RP11-1079J22.1, SAP18, ABHD4, M1AP, RP11-462H3.2, THG1L, DQX1, WDR83OS, SPATA32, RFX6, OR52A5, SLC15A3, GET3, MT-CO2,
BOLA2B, PSMB1, SAP30BP, BTNL2, TMEM205, IFI6, PUDPP1, CDH16, TM9SF4, SF3B5, NDUFB2, POLR3K, ATOX1, TVP23C-CDRT4, FXYD4, HIGD2A, COMMD1, SARS1, OR52E8, RP11-26H16.4, CHMP4A, OR5L1, AC024592.12, NOP16, DHRS7B,
RPS26, ATP5PF, RP11-697E2.6, OR5H7P, DUSP13B, DGUOK, FXYD5, NDUFA8, AGTRAP, PARS2, ZNF691, CDK5RAP1, OR10J3, CTD-2200P10.1, ALAS1, SDF2, LYLDT1, KIR3DS1, DPCD, ATP5MC2, NDUFC1, AKAP4, IRF7, STYXL1, TLR2
